fatty acid metabolic process
Candida albicans SC5314, Gene Ontology annotations

The chemical reactions and pathways involving fatty acids, aliphatic monocarboxylic acids liberated from naturally occurring fats and oils by hydrolysis.

Identifier: GO:0006631
Synonyms: fatty acid metabolism
Parent terms: is a lipid metabolic process; is a monocarboxylic acid metabolic process
Child terms with annotated genes: very long-chain fatty acid metabolic process (9); long-chain fatty acid metabolic process (10); fatty acid biosynthetic process (27); fatty acid catabolic process (28); lipoate metabolic process (1); fatty acid oxidation (18); unsaturated fatty acid metabolic process (10); medium-chain fatty acid metabolic process (3)
Aspect: biological process
Evidence codes: IBA biological aspect of ancestor; IEA electronic annotation; ISO sequence orthology

Genes annotated directly (7):
- PEX11 (Pex11p): acts upstream of or within, ISO PMID:16978390
- PEX13 (peroxin): acts upstream of or within, ISO PMID:16978390
- PEX5 (Pex5p): acts upstream of or within, ISO PMID:16978390
- PEX6 (AAA family ATPase peroxin 6): acts upstream of or within, ISO PMID:16978390
- PEX7 (Pex7p): acts upstream of or within, ISO PMID:16978390
- POX1 (Pox1p): acts upstream of or within, IEA
- POX1-3 (acyl-CoA oxidase): acts upstream of or within, IEA

Genes annotated directly: involved in, IBA (7):
- ACB1 (long-chain fatty acid transporter)
- CAALFM_C102270CA (uncharacterized protein)
- CAALFM_C302120WA (uncharacterized protein)
- ETR1 (Etr1p)
- MRF1 (Mrf1p)
- SCS7 (fatty acid alpha-hydroxylase)
- SPS20 (Sps20p)

Further genes annotated to more specific terms (61):
ACC1, ACP1, ACP12, ADH4, ALK8, CAALFM_C205960CA, CAALFM_C205980CA, CAALFM_C205990CA, CAALFM_C207410WA, CAALFM_C301940CA, CAALFM_C301950CA, CAALFM_C305280CA, CAALFM_C604560WA, CAALFM_C703040WA, CAALFM_C703050WA, CAALFM_CR00710CA, CAALFM_CR05140WA, CAALFM_CR06070WA, CAALFM_CR08670CA, CAALFM_CR08920WA, CAALFM_CR09510CA, CAT2, CCC1, CCC2, CEM1,
CTF1, ECI1, EHT1, FAA2, FAA2-1, FAA2-3, FAA21, FAA4, FAD2, FAD3, FAS1, FAS2, FAT1, FEN1, FEN12, FET3, FET99, FOX2, FOX3, FTH1, FTH2, LAB5, MCT1, OLE1, OLE2,
POT1, POT1-2, PPT2, PXA1, PXA2, PXP2, SMP2, SPT23, TES1, TES15, TSC13
